# mechanosensitive monoatomic ion channel activity

Organism: Danio rerio
Source: Gene Ontology annotations
Aspect: molecular function
Evidence codes: IBA biological aspect of ancestor; IDA direct assay; IEA electronic annotation; IMP mutant phenotype; ISS sequence or structural similarity

Enables the transmembrane transfer of an monoatomic ion by a channel that opens in response to a mechanical stress.

Genes annotated directly (8):
- kcnk2b (potassium two pore domain channel subfamily K member 2b): enables, IDA PMID:30333618
- piezo1 (piezo type mechanosensitive ion channel component 1 (Er blood group)): enables, IDA PMID:29545531; IEA
- piezo2a (piezo-type mechanosensitive ion channel component 2a): enables, IMP PMID:32251670; IEA
- piezo2b (piezo-type mechanosensitive ion channel component 2b): enables, IEA
- tmc1 (transmembrane channel-like 1): enables, ISS; IBA
- tmc2a (transmembrane channel-like 2a): enables, ISS; IBA
- tmc2b (transmembrane channel-like 2b): enables, IBA
- tmc5 (transmembrane channel like 5): enables, IBA

Identifier: GO:0008381
Synonyms: mechanically gated channel activity; mechanically-gated channel activity; mechanically-gated ion channel activity
Parent terms: is a monoatomic ion channel activity; is a gated channel activity
Child terms with annotated genes: mechanosensitive monoatomic cation channel activity (1)
